adult ellipsoid body ring neuron
Drosophila melanogaster, FlyBase phenotype annotations (phenotypic class, or the anatomical structure affected)

Large field neuron that forms ring-shaped arborizations in the ellipsoid body that circle the ellipsoid body canal (Hanesch et al., 1989). These arborizations may form complete or partial rings (Hanesch et al., 1989). There are two main subtypes, which can be distinguished by their extent of arborization outside of the ellipsoid body and their developmental origin (Hanesch et al., 1989; Omoto et al., 2018).

Identifier: FBbt:00003649
Parent terms: is a large field neuron of the central complex
Child terms with annotated genes: adult ellipsoid body R-neuron (2)

Genes whose perturbation gives this phenotype (1):
- drl (derailed): drl<2> PMID:9767102

Further genes annotated to more specific terms (2):
SLC5A11, Ten-a
